Organism: Mus musculus
Source: miEAA, miRTarBase mature

microRNAs (8):
mmu-let-7b-5p, mmu-miR-1192, mmu-miR-27a-3p, mmu-miR-27b-3p, mmu-miR-425-5p, mmu-miR-495-3p, mmu-miR-501-5p, mmu-miR-673-5p

microRNA set: Slco5a1
